Organism: Homo sapiens
Source: Harmonizome dataset GO Biological Process Annotations 2015
Set type: biological process

Genes (9):
AMDHD1, FTCD, HAL, HDC, MTHFD1, MTHFD2L, PRG3, TRH, UROC1

Gene set: imidazole-containing compound metabolic process
The chemical reactions and pathways involving imidazoles, five-membered organic heterocycle containing two nitrogen atoms at positions 1 and 3, or any of its derivatives; compounds containing an imidazole skeleton. (Gene Ontology, GO_0052803)
Link: http://amigo.geneontology.org/amigo/term/GO:0052803
